Organism: Homo sapiens
Source: miEAA, miRTarBase mature

microRNAs (43):
hsa-miR-1233-5p, hsa-miR-1271-5p, hsa-miR-1273h-5p, hsa-miR-1291, hsa-miR-149-3p, hsa-miR-182-5p, hsa-miR-183-5p, hsa-miR-185-5p, hsa-miR-26b-5p, hsa-miR-30b-3p, hsa-miR-3150b-3p, hsa-miR-3184-5p, hsa-miR-3185, hsa-miR-330-3p, hsa-miR-3609, hsa-miR-3689a-3p, hsa-miR-3689b-3p, hsa-miR-3689c, hsa-miR-423-5p, hsa-miR-4306, hsa-miR-4644, hsa-miR-4728-5p, hsa-miR-4784, hsa-miR-548ah-5p, hsa-miR-548az-5p,
hsa-miR-548t-5p, hsa-miR-6758-5p, hsa-miR-6759-3p, hsa-miR-6775-3p, hsa-miR-6778-5p, hsa-miR-6779-5p, hsa-miR-6780a-5p, hsa-miR-6782-3p, hsa-miR-6785-5p, hsa-miR-6799-5p, hsa-miR-6840-5p, hsa-miR-6856-5p, hsa-miR-6865-3p, hsa-miR-6883-5p, hsa-miR-6892-3p, hsa-miR-7106-5p, hsa-miR-765, hsa-miR-96-5p

microRNA set: PFKFB3
